establishment of mitotic spindle orientation
Candida tropicalis MYA-3404, Gene Ontology annotations

A cell cycle process that sets the alignment of mitotic spindle relative to other cellular structures.

Identifier: GO:0000132
Synonyms: establishment of spindle orientation involved in mitotic cell cycle; mitotic spindle orientation; orienting of mitotic spindle
Parent terms: is a establishment of mitotic spindle localization; is a establishment of spindle orientation
Aspect: biological process
Evidence codes: IEA electronic annotation

Genes annotated directly (2):
- NIP100 (Nip100p): acts upstream of or within, IEA
- CTRG_02518 (uncharacterized protein): acts upstream of or within, IEA
